Organism: Mus musculus
Source: miEAA, GO Annotations indirect mature

microRNAs (32):
- mmu-miR-340-5p
- mmu-miR-206-3p
- mmu-miR-381-3p
- mmu-miR-29a-3p
- mmu-miR-511-5p
- mmu-miR-30e-5p
- mmu-miR-136-5p
- mmu-miR-124-3p
- mmu-miR-466l-3p
- mmu-let-7d-5p
- mmu-miR-875-5p
- mmu-miR-30d-5p
- mmu-miR-17-5p
- mmu-miR-1192
- mmu-miR-34b-5p
- mmu-miR-452-5p
- mmu-miR-129-5p
- mmu-miR-30a-5p
- mmu-miR-425-5p
- mmu-miR-149-5p
- mmu-miR-495-3p
- mmu-miR-1a-3p
- mmu-miR-758-3p
- mmu-miR-5101
- mmu-miR-15a-5p
- mmu-miR-1927
- mmu-miR-324-3p
- mmu-let-7b-5p
- mmu-miR-224-5p
- mmu-miR-1949
- mmu-miR-133a-3p
- mmu-miR-541-5p

microRNA set: inhibitory postsynaptic potential (GO:0060080)
